Relations of Homo sapiens CREM in MSigDB transcription factor motif sets, through Pathway Commons

CREM has its expression controlled by ATF1; ATF2; ATF3; ATF6; CREB1; CUX1; EN1; ETS2; FOXO1; FOXO4; GATA1; GFI1; HNF1A; HSF1; HSF2; JUN; LEF1; MAZ; PITX2; REPIN1; RUNX1; SMAD1; STAT5A; STAT5B; YY1.